# regulation of organ growth (GO:0046620)

Organism: Caenorhabditis elegans
Source: WormEnrichr library Coexpression Predicted GO Biological Process 2018
Set type: genes predicted for the term from their co-expression with genes already linked to it

Genes (164):
gid-2, pgp-10, pde-4, unc-53, frm-3, kin-36, madd-2, tom-1, kin-2, lgc-50, jph-1, abts-3, mdt-15, aat-5, ist-1, set-30, unc-103, unc-9, jac-1, nhr-3, jun-1, nsy-1, hlh-11, egl-15, unc-73,
gon-2, rbc-1, cpna-1, mgl-2, dys-1, sek-1, egl-10, tub-2, atgp-1, unc-70, ace-2, ncr-1, hif-1, deb-1, unc-80, sma-10, lrp-2, unc-49, C24A8.6, sta-2, ikb-1, apa-2, acy-3, klc-2, sma-6,
olrn-1, spc-1, dep-1, let-23, fbxl-1, sup-12, unc-43, mab-31, yap-1, gpcp-1, prk-1, lin-14, F43B10.1, ras-1, cpna-5, daf-5, acy-1, nhx-4, slo-1, rig-6, lin-59, unc-51, eps-8, zfh-2, unc-10,
saeg-1, par-1, uig-1, lin-17, soc-2, egl-44, sup-37, mca-2, kin-1, kcc-2, ptp-3, mef-2, exc-5, unc-16, ckr-2, ppm-2, magi-1, catp-1, pat-2, rpm-1, clip-1, sma-9, let-756, zoo-1, nlg-1,
tbc-14, cca-1, lfe-2, catp-7, toca-1, hlh-30, unc-64, plx-2, tni-4, ceh-18, F21D12.3, dyc-1, dlk-1, bar-1, mnk-1, aex-3, tln-1, ccch-1, egl-19, ZC190.4, shn-1, clp-4, hlb-1, unc-96, tax-6,
F54D1.6, unc-44, gbb-1, vab-10, unc-13, mrp-1, lin-2, cst-2, lrk-1, plc-1, syx-2, twk-8, mlk-1, mrp-2, sem-4, snf-3, kgb-1, unc-82, frm-1, daf-4, pry-1, kin-29, unc-68, egl-8, daf-8,
kpc-1, lin-18, F41C3.8, sea-2, tpa-1, myrf-2, camt-1, unc-36, hda-4, unc-14, unc-83, pat-12, vhp-1, syg-1
